# Thin upper lip vermilion (part 2 of 2)

Organism: Homo sapiens
Source: Human Phenotype Ontology gene annotations

Height of the vermilion of the upper lip in the midline more than 2 SD below the mean. Alternatively, an apparently reduced height of the vermilion of the upper lip in the frontal view (subjective).

Genes with this phenotype in their diseases, continued:
- METTL5: Autosomal recessive primary microcephaly (ORPHA:2512, very frequent)
- MFSD2A: Autosomal recessive primary microcephaly (ORPHA:2512, very frequent)
- MID1: X-linked Opitz G/BBB syndrome (OMIM:300000)
- MKRN3: Prader-Willi syndrome (OMIM:176270, 15/20)
- MKRN3-AS1: Prader-Willi syndrome (OMIM:176270, 15/20)
- MKS1 (MKS transition zone complex subunit 1): Meckel syndrome, type 1 (OMIM:249000, 1/1)
- MPC1: mitochondrial pyruvate carrier deficiency (OMIM:614741, occasional)
- MTOR: macrocephaly-intellectual disability-neurodevelopmental disorder-small thorax syndrome (OMIM:616638)
- MYMX: Carey-Fineman-Ziter syndrome 2 (OMIM:619941, 2/2)
- MYO18B: Klippel-Feil anomaly-myopathy-facial dysmorphism syndrome (OMIM:616549, 1/2)
- NAA10: Ogden syndrome (OMIM:300855)
- NAA80: auroneurodental syndrome (OMIM:620830, 2/2)
- NALCN: hypotonia, infantile, with psychomotor retardation and characteristic facies 1 (OMIM:615419)
- NCAPD3: Autosomal recessive primary microcephaly (ORPHA:2512, very frequent)
- NDN (necdin, MAGE family member): Prader-Willi syndrome due to paternal deletion of 15q11q13 type 1 (ORPHA:177901, occasional)
- NEXMIF: Epilepsy with myoclonic-atonic seizures (ORPHA:1942, very rare)
- NFIA: brain malformations with or without urinary tract defects (OMIM:613735)
- NIPBL (NIPBL cohesin loading factor): Cornelia de Lange syndrome 1 (OMIM:122470, 36/44)
- NOG: multiple synostoses syndrome 1 (OMIM:186500, 4/5)
- NONO: Macrocephaly-intellectual disability-left ventricular non compaction syndrome (ORPHA:466791, occasional)
- NPAP1: Prader-Willi syndrome (OMIM:176270, 15/20)
- NUP37: Autosomal recessive primary microcephaly (ORPHA:2512, very frequent)
- OCA2: Prader-Willi syndrome due to paternal deletion of 15q11q13 type 1 (ORPHA:177901, occasional)
- OCRL: Oculocerebrorenal syndrome of Lowe (ORPHA:534, occasional)
- ODC1: neurodevelopmental disorder with alopecia and brain abnormalities (OMIM:619075, 1/4)
- OGT: intellectual developmental disorder, X-linked 106 (OMIM:300997, 1/3)
- OPHN1: intellectual developmental disorder, X-linked, syndromic, Billuart type (OMIM:300486, 20/20)
- OTUD6B (OTU deubiquitinase 6B): intellectual developmental disorder with dysmorphic facies, seizures, and distal limb anomalies (OMIM:617452, 6/12); Early-onset seizures-distal limb anomalies-facial dysmorphism-global developmental delay syndrome (ORPHA:505237, frequent)
- PACS1: Schuurs-Hoeijmakers syndrome (OMIM:615009); Schuurs-Hoeijmakers syndrome (ORPHA:329224, occasional)
- PACS2: developmental and epileptic encephalopathy, 66 (OMIM:618067, 12/13)
- PAK3 (p21 (RAC1) activated kinase 3): intellectual developmental disorder, X-linked 30 (OMIM:300558, 5/5)
- PAN2: developmental delay with variable cardiac and renal congenital anomalies and dysmorphic facies (OMIM:621384, 4/6)
- PBX1: congenital anomalies of kidney and urinary tract syndrome with or without hearing loss, abnormal ears, or developmental delay (OMIM:617641)
- PCGF2: turnpenny-fry syndrome (OMIM:618371, 5/13)
- PDCD6IP: Autosomal recessive primary microcephaly (ORPHA:2512, very frequent)
- PDE4D: PDE4D haploinsufficiency syndrome (ORPHA:439822, occasional)
- PDGFRB: skeletal overgrowth-craniofacial dysmorphism-hyperelastic skin-white matter lesions syndrome (OMIM:616592, 2/2)
- PGAP3: hyperphosphatasia with impaired intellectual development syndrome 4 (OMIM:615716)
- PGM2L1: neurodevelopmental disorder with hypotonia, dysmorphic facies, and skin abnormalities (OMIM:620191, 2/4)
- PHC1: Autosomal recessive primary microcephaly (ORPHA:2512, very frequent)
- PIEZO2: arthrogryposis, distal, with impaired proprioception and touch (OMIM:617146)
- PIGG (phosphatidylinositol glycan anchor biosynthesis class G (EMM blood group)): Early-onset epilepsy-intellectual disability-brain anomalies syndrome (ORPHA:488635, occasional)
- PIGK: neurodevelopmental disorder with hypotonia and cerebellar atrophy, with or without seizures (OMIM:618879)
- PIGN: Multiple congenital anomalies-hypotonia-seizures syndrome (ORPHA:280633, occasional)
- PIGQ: developmental and epileptic encephalopathy, 77 (OMIM:618548, 1/1)
- PIGU: glycosylphosphatidylinositol biosynthesis defect 21 (OMIM:618590, 3/5)
- PIGV: hyperphosphatasia with impaired intellectual development syndrome 1 (OMIM:239300, frequent)
- PITX2: Axenfeld-Rieger syndrome type 1 (OMIM:180500, 20/20)
- PLPBP: epilepsy, early-onset, vitamin B6-dependent (OMIM:617290, 2/4)
- PMM2: PMM2-congenital disorder of glycosylation (OMIM:212065); PMM2-CDG (ORPHA:79318, frequent)
- POGZ: intellectual disability-microcephaly-strabismus-behavioral abnormalities syndrome (OMIM:616364, 20/26); White-Sutton syndrome (ORPHA:468678, occasional)
- POLR3A: Wiedemann-Rautenstrauch syndrome (ORPHA:3455, very frequent)
- PPFIA3: PPFIA3-related neurodevelopmental disorder (OMIM:621122, 1/1)
- PPM1D: intellectual developmental disorder with gastrointestinal difficulties and high pain threshold (OMIM:617450, 10/12)
- PPP1CB: Noonan syndrome-like disorder with loose anagen hair 2 (OMIM:617506, 3/8)
- PPP1R15B: Primary microcephaly-mild intellectual disability-young-onset diabetes syndrome (ORPHA:391408, occasional)
- PPP2R5D: Houge-Janssens syndrome type 1 (ORPHA:457279, very rare)
- PQBP1: Renpenning syndrome (OMIM:309500)
- PRKAR1B: Marbach-Schaaf neurodevelopmental syndrome (OMIM:619680, 1/6)
- PRKDC: severe combined immunodeficiency due to DNA-PKcs deficiency (OMIM:615966, occasional)
- PSMD12: 17q24.2 microdeletion syndrome (ORPHA:529962, frequent)
- PTRH2: neurologic, endocrine, and pancreatic disease, multisystem, infantile-onset 1 (OMIM:616263, 2/2); Infantile multisystem neurologic-endocrine-pancreatic disease (ORPHA:456312, frequent)
- PUF60: Intellectual disability-cardiac anomalies-short stature-joint laxity syndrome (ORPHA:508498, frequent); 8q24.3 microdeletion syndrome (ORPHA:508488, frequent); 8q24.3 microdeletion syndrome (OMIM:615583, 5/6)
- PURA: PURA-related severe neonatal hypotonia-seizures-encephalopathy syndrome due to a point mutation (ORPHA:438216, occasional)
- PWAR1: Prader-Willi syndrome (OMIM:176270, 15/20)
- PWRN1: Prader-Willi syndrome (OMIM:176270, 15/20)
- PYCR2: Autosomal recessive primary microcephaly (ORPHA:2512, very frequent)
- QRICH1: Ververi-Brady syndrome 1 (OMIM:617982, 4/5)
- RAD21: Trichorhinophalangeal syndrome type 2 (ORPHA:502, very frequent); Cornelia de Lange syndrome 4 (OMIM:614701, 2/2)
- RAI1: PMP22-RAI1 contiguous gene duplication syndrome (ORPHA:477817, occasional)
- RALA: Hiatt-Neu-Cooper neurodevelopmental syndrome (OMIM:619311)
- RAP1B: thrombocytopenia 11 with multiple congenital anomalies and dysmorphic facies (OMIM:620654, 1/5)
- RFX7: intellectual developmental disorder, autosomal dominant 71, with behavioral abnormalities (OMIM:620330, 1/14)
- RHOBTB2: developmental and epileptic encephalopathy, 64 (OMIM:618004, 1/10)
- RNF135: Overgrowth-macrocephaly-facial dysmorphism syndrome (ORPHA:137634, very frequent)
- RNU2-2: developmental and epileptic encephalopathy 119 (OMIM:621304, 2/2)
- RNU4-2: neurodevelopmental disorder with hypotonia, brain anomalies, distinctive facies, and absent language (OMIM:620851, 1/50)
- RNU4ATAC: Roifman syndrome (ORPHA:353298, frequent); Roifman syndrome (OMIM:616651, 6/6)
- ROR2: autosomal recessive Robinow syndrome (OMIM:268310, 13/22)
- RPL10: X-linked intellectual disability-cerebellar hypoplasia-spondylo-epiphyseal dysplasia syndrome (ORPHA:459070, occasional); intellectual developmental disorder, X-linked, syndromic 35 (OMIM:300998, 1/3); X-linked microcephaly-growth retardation-prognathism-cryptorchidism syndrome (ORPHA:435938, frequent)
- SARS1: Autosomal recessive primary microcephaly (ORPHA:2512, very frequent)
- SASS6: Autosomal recessive primary microcephaly (ORPHA:2512, very frequent)
- SATB2: SATB2-associated syndrome due to a pathogenic variant (ORPHA:576283, frequent)
- SCN1A: Epilepsy with myoclonic-atonic seizures (ORPHA:1942, very rare)
- SEC23A: craniolenticulosutural dysplasia (OMIM:607812, 4/4)
- SEL1L: neurodevelopmental disorder with hypotonia, poor growth, dysmorphic facies, and agammaglobulinemia (OMIM:621068, 2/4)
- SETBP1: intellectual developmental disorder, autosomal dominant 29 (OMIM:616078, 1/6)
- SETD5: intellectual disability-facial dysmorphism syndrome due to SETD5 haploinsufficiency (OMIM:615761, 5/7)
- SH3PXD2B (SH3 and PX domains 2B): Frank-Ter Haar syndrome (OMIM:249420, 1/1)
- SHMT2: neurodevelopmental disorder with cardiomyopathy, spasticity, and brain abnormalities (OMIM:619121, 1/5)
- SIM1: SIM1-related Prader-Willi-like syndrome (ORPHA:398079, occasional)
- SIN3A: chromosome 15q24 deletion syndrome (OMIM:613406, 1/11)
- SLC25A24: Fontaine progeroid syndrome (OMIM:612289)
- SLC26A2: Atelosteogenesis type II (ORPHA:56304, occasional)
- SLC2A1: Epilepsy with myoclonic-atonic seizures (ORPHA:1942, very rare)
- SLC6A1: Epilepsy with myoclonic-atonic seizures (ORPHA:1942, very rare); Proximal 3p25.3 microdeletion syndrome (ORPHA:435638, occasional)
- SLC6A11: Proximal 3p25.3 microdeletion syndrome (ORPHA:435638, occasional)
- SLC9A7: intellectual developmental disorder, X-linked 108 (OMIM:301024, 1/5)
- SMAD4: Myhre syndrome (OMIM:139210, 17/18)
- SMARCA2: intellectual disability-sparse hair-brachydactyly syndrome (OMIM:601358, 29/39); blepharophimosis-impaired intellectual development syndrome (OMIM:619293, 12/14)
- SMARCA4: intellectual disability, autosomal dominant 16 (OMIM:614609, 3/11); Coffin-Siris syndrome (ORPHA:1465, frequent)
- SMARCB1: Coffin-Siris syndrome (ORPHA:1465, frequent)
- SMARCC2: Coffin-Siris syndrome 8 (OMIM:618362, 6/15); Coffin-Siris syndrome (ORPHA:1465, frequent)
- SMARCD1: Coffin-Siris syndrome (ORPHA:1465, frequent)
- SMARCE1: Coffin-Siris syndrome 5 (OMIM:616938); Coffin-Siris syndrome (ORPHA:1465, frequent)
- SMC1A: Cornelia de Lange syndrome 2 (OMIM:300590); developmental and epileptic encephalopathy, 85, with or without midline brain defects (OMIM:301044, 2/10)
- SMC3: Cornelia de Lange syndrome 3 (OMIM:610759, 13/16)
- SMPD4 (sphingomyelin phosphodiesterase 4): neurodevelopmental disorder with microcephaly, arthrogryposis, and structural brain anomalies (OMIM:618622, 2/21)
- SNHG14: Prader-Willi syndrome (OMIM:176270, 15/20)
- SNORD115-1: Prader-Willi syndrome (OMIM:176270, 15/20)
- SNORD116-1: Prader-Willi syndrome (OMIM:176270, 15/20)
- SNRPN: Prader-Willi syndrome due to paternal deletion of 15q11q13 type 1 (ORPHA:177901, occasional); Prader-Willi syndrome due to translocation (ORPHA:177907, frequent)
- SOX11: Coffin-Siris syndrome (ORPHA:1465, frequent)
- SOX4: Coffin-Siris syndrome (ORPHA:1465, frequent)
- SPECC1L: Teebi hypertelorism syndrome 1 (OMIM:145420, 2/2)
- SPEN: Radio-Tartaglia syndrome (OMIM:619312, 5/32)
- SPTBN1: developmental delay, impaired speech, and behavioral abnormalities (OMIM:619475, 1/29)
- SRCAP: developmental delay, hypotonia, musculoskeletal defects, and behavioral abnormalities (OMIM:619595); Floating-Harbor syndrome (OMIM:136140, 10/14)
- SRRM2: intellectual developmental disorder, autosomal dominant 72 (OMIM:620439, 7/22)
- STAG2: Mullegama-Klein-Martinez syndrome (OMIM:301022)
- STEEP1: intellectual developmental disorder, X-linked 107 (OMIM:301013, 1/6)
- STIL: Autosomal recessive primary microcephaly (ORPHA:2512, very frequent)
- STT3A: congenital disorder of glycosylation, type Iw, autosomal dominant (OMIM:619714, 8/16)
- SYNGAP1 (synaptic Ras GTPase activating protein 1): Epilepsy with myoclonic-atonic seizures (ORPHA:1942, very rare)
- SYT1: infantile hypotonia-oculomotor anomalies-hyperkinetic movements-developmental delay syndrome (OMIM:618218); Infantile hypotonia-oculomotor anomalies-hyperkinetic movements-developmental delay syndrome (ORPHA:522077, occasional)
- TAF1: X-linked intellectual disability-global development delay-facial dysmorphism-sacral caudal remnant syndrome (ORPHA:480907, occasional); intellectual developmental disorder, X-linked, syndromic 33 (OMIM:300966, 5/11)
- TAF13: Autosomal recessive primary microcephaly (ORPHA:2512, very frequent)
- TAF6: Alazami-Yuan syndrome (OMIM:617126, 1/4)
- TASP1: Suleiman-El-Hattab syndrome (OMIM:618950, 3/4)
- TBC1D24: DOORS syndrome (ORPHA:79500, frequent); DOORS syndrome (OMIM:220500, 13/21)
- TBC1D32: Alsahan-Harris syndrome (OMIM:621307, 1/7)
- TBCE: hypoparathyroidism-retardation-dysmorphism syndrome (OMIM:241410, 1/1)
- TBL1XR1: Pierpont syndrome (ORPHA:487825, occasional)
- TCF20: developmental delay with variable intellectual impairment and behavioral abnormalities (OMIM:618430)
- THUMPD1: neurodevelopmental disorder with speech delay and variable ocular anomalies (OMIM:619989)
- TLK2: intellectual developmental disorder, autosomal dominant 57 (OMIM:618050, 1/2)
- TM2D3 (TM2 domain containing 3): neurocardiorenal malformation syndrome (OMIM:621379, 1/1)
- TMEM147: neurodevelopmental disorder with facial dysmorphism, absent language, and pseudo-pelger-huet anomaly (OMIM:620075, 5/22)
- TMEM94: intellectual developmental disorder with cardiac defects and dysmorphic facies (OMIM:618316, 6/10)
- TNRC6B: global developmental delay with speech and behavioral abnormalities (OMIM:619243, 5/17)
- TOP2B: B-cell immunodeficiency, distal limb anomalies, and urogenital malformations (OMIM:609296, 4/5)
- TPR: intellectual developmental disorder, autosomal recessive 79 (OMIM:620393, 1/2)
- TRAPPC10: Autosomal recessive primary microcephaly (ORPHA:2512, very frequent)
- TRAPPC14: Autosomal recessive primary microcephaly (ORPHA:2512, very frequent)
- TRAPPC9: Intellectual disability-obesity-brain malformations-facial dysmorphism syndrome (ORPHA:352530, very frequent)
- TRIO: intellectual developmental disorder, autosomal dominant 44, with microcephaly (OMIM:617061, 1/14)
- TRIP12: Clark-Baraitser syndrome (OMIM:617752, 3/16)
- TRMT10A: Primary microcephaly-mild intellectual disability-young-onset diabetes syndrome (ORPHA:391408, occasional)
- TRPS1: trichorhinophalangeal syndrome type I (OMIM:190350, 2/2); trichorhinophalangeal syndrome, type III (OMIM:190351, 2/2); Trichorhinophalangeal syndrome type 2 (ORPHA:502, very frequent)
- TRRAP: developmental delay with or without dysmorphic facies and autism (OMIM:618454)
- TTC5: neurodevelopmental disorder with cerebral atrophy and variable facial dysmorphism (OMIM:619244, 5/8)
- TUBGCP2: pachygyria, microcephaly, developmental delay, and dysmorphic facies, with or without seizures (OMIM:618737, 1/5)
- UBAP2L: neurodevelopmental disorder with impaired language, behavioral abnormalities, and dysmorphic facies (OMIM:620494, 4/4)
- UBE3B: oculocerebrofacial syndrome, Kaufman type (OMIM:244450, 20/20)
- UGGT1: Congenital disorder of glycosylation, type IICC (OMIM:621381, 1/1)
- UNC80: hypotonia, infantile, with psychomotor retardation and characteristic facies 2 (OMIM:616801)
- USP9X: X-linked female restricted facial dysmorphism-short stature-choanal atresia-intellectual disability (ORPHA:480880, occasional)
- VPS35L: Ritscher-Schinzel syndrome 3 (OMIM:619135, 2/2)
- VPS51: pontocerebellar hypoplasia, type 13 (OMIM:618606, 1/1)
- WAC (WW domain containing adaptor with coiled-coil): Facial dysmorphism-developmental delay-behavioral abnormalities syndrome due to WAC point mutation (ORPHA:466950, occasional); DeSanto-Shinawi syndrome due to WAC point mutation (OMIM:616708)
- WARS1: Autosomal recessive primary microcephaly (ORPHA:2512, very frequent)
- WARS2: WARS2-related combined oxidative phosphorylation defect (ORPHA:572798, occasional)
- WASHC4: intellectual developmental disorder, autosomal recessive 43 (OMIM:615817, 1/2)
- WDR19: asphyxiating thoracic dystrophy 5 (OMIM:614376, 1/1)
- WDR26: Skraban-Deardorff syndrome (OMIM:617616, 3/15)
- WDR62: Autosomal recessive primary microcephaly (ORPHA:2512, very frequent)
- WDR83OS: neurodevelopmental disorder with variable familial hypercholanemia (OMIM:621016, 2/14)
- WNT5A: autosomal dominant Robinow syndrome 1 (OMIM:180700)
- ZBTB18: intellectual developmental disorder, autosomal dominant 22 (OMIM:612337)
- ZFX: intellectual developmental disorder, X-linked, syndromic 37 (OMIM:301118, 12/18)
- ZNF292: intellectual developmental disorder, autosomal dominant 64 (OMIM:619188, 3/15)
- ZNF407: short stature, impaired intellectual development, microcephaly, hypotonia, and ocular anomalies (OMIM:619557, 2/2)
- ZNF526: Dentici-Novelli neurodevelopmental syndrome (OMIM:619877, 1/5)

Genes in whose patients this phenotype was looked for and not seen (1):
- PDGFRB : ocular pterygium-digital keloid dysplasia syndrome (OMIM:621091, 0/3)

Identifier: HP:0000219
Synonyms: Decreased height of upper lip vermilion; Decreased volume of upper lip; Decreased volume of upper lip vermilion; Thin upper lip; Thin vermilion border of upper lip
Parent terms: is a Thin vermilion border; is a Abnormality of upper lip vermillion
